Organism: Homo sapiens
Source: PANTHER Pathway, Enrichment Map gene sets

Genes (2):
THTPA, TPK1

Pathway: Thiamine metabolism
Identifier: P02780
